PMC4046657-12864 2013 5655 MOESM2 ESM.xls-13817 Up Intersection CSF down-Unnamed 4
Homo sapiens, Enrichr library Rummagene signatures

Study: PMC4046657
Set type: gene sets mined from supplementary tables of open-access papers
Resource: https://rummagene.com/

Labelled up (201):
ABCA1, ABCC4, ADAMTS3, ADAMTS4, ADAMTS5, ADGRG1, AHR, AHRR, AKR1B10, AKR1B15, AMPD3, ANGPTL4, ANKH, ARHGAP26, ARL4C, ARRDC3, ASF1A, ATP2B1, BACH2, BAMBI, BAZ2B, BCL2L11, BMP2, BRMS1L, CCDC30,
CCL7, CDK13, CDKN2A, CDKN2B, CEMIP, CHRM2, CHST1, CILK1, COL15A1, COL24A1, CPEB1, CREBRF, CXADR, CYP19A1, CYP1A1, DAAM1, DGKG, DIXDC1, DLL1, DLX2, DNAJC6, DNMT3A, DPYSL3, E2F7, EDNRA,
EGR1, EGR2, EPC2, EPHA7, EREG, ETV1, F2R, FAM117B, FMNL3, FOXF1, FOXO1, FOXQ1, FRAT1, FRAT2, G0S2, GAP43, GATAD2B, GPR137C, GREM2, HBP1, HES1, HGF, HIPK2, HTR2A, HTR7,
IGDCC4, IGF1R, IGFBP5, INSR, IRAK2, ITGA10, ITGB8, ITPR1, JARID2, JMY, JUNB, KCND2, KCNE4, KDM6B, KDR, KIAA1549, KIF5C, KIT, KLF9, KLHL24, LDLRAD4, LEF1, LHFPL2, LIF, LMO2,
LONRF2, LRFN5, LRIG1, LRP4, LRRK2, MAFB, MAP2, MAP3K4, MAP3K8, MDGA1, MEGF9, MEX3A, MEX3B, MID1, MMAB, MMD, MMP1, MON2, MRTFB, MTSS1, MXI1, MYLIP, NAMPT, NCKAP5, NKAIN1,
NOVA1, NPTX1, PCDH18, PDCD4, PDGFRA, PDK4, PECAM1, PELI1, PELI2, PFKFB4, PIEZO2, PIK3IP1, PITPNC1, PLXNA4, PMEPA1, PNRC1, PRR5L, PTGS2, PTPRB, RARB, RASD1, RASSF2, RGCC, RGS17, RHOBTB1,
RHOU, RIPK4, RMND5A, RNF186, RPS6KA5, SCG2, SEMA3A, SGCG, SHC4, SIPA1L2, SLC13A3, SLC16A6, SLC2A12, SLC40A1, SLC6A6, SLC7A11, SMIM3, SNX9, SOX13, SOX17, SOX4, SPART, SPRY1, SQSTM1, ST8SIA4,
STC1, STK17B, STK38L, STON1, STON1-GTF2A1L, SYNDIG1, TBC1D8, TIPE3, TMEM121B, TNFAIP8, TNFSF9, TP53, TP53INP1, TRIB2, TSC22D1, TSHZ1, ULK1, UNC13C, UNKL, VAMP1, YPEL2, ZCCHC14, ZMIZ1, ZNF521, ZNF608,
ZSWIM5
